# marginal zone B cell differentiation

Organism: Homo sapiens
Source: Harmonizome dataset GO Biological Process Annotations 2025
Set type: biological process
Association: gene-biological process associations from curated gene annotations
Measurement: association by literature curation

The process in which a B cell in the spleen acquires the specialized features of a marginal zone B cell. Marginal zone B cells are localized in a distinct anatomical region of the spleen that represents the major antigen-filtering and scavenging area (by specialized macrophages resident there). It appears that they are preselected to express a BCR repertoire similar to B-1 B cells, biased toward bacterial cell wall constituents and senescent self-components (such as oxidized LDL). (Gene Ontology, GO_0002315)

Genes (7):
- DOCK11 (dedicator of cytokinesis 11)
- NOTCH2 (notch receptor 2)
- DOCK10 (dedicator of cytokinesis 10)
- PTK2B (protein tyrosine kinase 2 beta)
- DLL1 (delta like canonical Notch ligand 1)
- LFNG (LFNG O-fucosylpeptide 3-beta-N-acetylglucosaminyltransferase)
- MFNG (MFNG O-fucosylpeptide 3-beta-N-acetylglucosaminyltransferase)

Link: http://amigo.geneontology.org/amigo/term/GO:0002315
